Organism: Drosophila melanogaster
Source: FlyEnrichr library GO Cellular Component 2018
Set type: genes annotated to a Gene Ontology cellular component

Genes (68):
- Adk3 (Adenosine kinase 3)
- Alas (Aminolevulinate synthase)
- Aldh (Aldehyde dehydrogenase)
- bb8 (big bubble 8)
- BckdhA (Branched chain keto acid dehydrogenase E1 subunit alpha)
- BckdhB (Branched chain keto acid dehydrogenase E1 subunit beta)
- CG10748 (uncharacterized protein)
- CG10749 (uncharacterized protein)
- CG11267 (uncharacterized protein)
- CG11837 (uncharacterized protein)
- CG12375 (uncharacterized protein)
- CG14740 (uncharacterized protein)
- CG3107 (uncharacterized protein)
- CG31075 (uncharacterized protein)
- CG32281 (uncharacterized protein)
- CG3626 (uncharacterized protein)
- CG6638 (uncharacterized protein)
- CG6661 (uncharacterized protein)
- CG7488 (uncharacterized protein)
- CG8043 (uncharacterized protein)
- CG8728 (uncharacterized protein)
- CG9547 (uncharacterized protein)
- CG9920 (uncharacterized protein)
- ClpX (Caseinolytic protease chaperone subunit)
- dare (defective in the avoidance of repellents)
- Etfb (Electron transfer flavoprotein beta subunit)
- Fdx2 (Ferredoxin 2)
- Gabat (gamma-aminobutyric acid transaminase)
- Gdh (Glutamate dehydrogenase)
- Got1 (Glutamate oxaloacetate transaminase 1)
- Got2 (Glutamate oxaloacetate transaminase 2)
- Hmgcl (3-Hydroxymethyl-3-methylglutaryl-CoA lyase)
- Hsp22 (Heat shock protein 22)
- Hsp60A (Heat shock protein 60A)
- Hsp60B (Heat shock protein 60B)
- Hsp60C (Heat shock protein 60C)
- Hsp60D (Heat shock protein 60D)
- Idh3b (Isocitrate dehydrogenase 3b)
- IscU (Iron-sulfur cluster assembly enzyme)
- kdn (knockdown)
- LeuRS-m (Leucyl-tRNA synthetase, mitochondrial)
- Lon (Lon protease)
- Mdh2 (Malate dehydrogenase 2)
- mEFTs (mitochondrial translation elongation factor Ts)
- MetRS-m (Methionyl-tRNA synthetase, mitochondrial)
- mtTFB1 (Mitochondrial Transcription Factor B1)
- mtTFB2 (mitochondrial transcription factor B2)
- muc (midline uncoordinated)
- Oat (Ornithine aminotransferase precursor)
- P32 (P32)
- P5CDh1 (delta-1-Pyrroline-5-carboxylate dehydrogenase 1)
- PCB (Pyruvate carboxylase)
- Pdk (Pyruvate dehydrogenase kinase)
- Pdp (Pyruvate dehydrogenase phosphatase)
- pn (prune)
- PolG1 (DNA polymerase gamma subunit 1)
- PolG2 (DNA polymerase gamma subunit 2)
- Roe1 (Roe1)
- Sardh (Sarcosine dehydrogenase)
- SCOT (Succinyl-CoA:3-ketoacid CoA transferase)
- slgA (sluggish A)
- Sod2 (Superoxide dismutase 2 (Mn))
- sra (sarah)
- Suv3 (Suv3 helicase)
- Trap1 (Trap1)
- TrpRS-m (Tryptophanyl-tRNA synthetase, mitochondrial)
- UQCR-C1 (Ubiquinol-cytochrome c reductase core protein 1)
- wal (walrus)

Set: mitochondrial matrix (GO:0005759)
